Gene set: GST N
Species: Homo sapiens
Database: Enrichr library Pfam InterPro Domains
Set type: genes whose proteins contain a domain or belong to a family
Resource: ftp://ftp.ebi.ac.uk/pub/databases/interpro/

Genes (22):
EEF1G, GDAP1, GDAP1L1, GSTA1, GSTA2, GSTA3, GSTA4, GSTA5, GSTM1, GSTM2, GSTM3, GSTM4, GSTM5, GSTO1, GSTO2, GSTP1, GSTT1, GSTT2B, GSTZ1, IPR004045, PGDS, VARS1
